# Cardiomyocyte, Cardiac atrium

Organism: Homo sapiens
Source: CellMarker 2.0
Tissue: Cardiac atrium
Condition: normal

Marker genes (1):
- NPPA (natriuretic peptide A): review (PMID 32403949)

Cell Ontology: CL:0000746
Papers: Transcriptional and Cellular Diversity of the Human Heart. Circulation 2020 (PMID 32403949)
